Transcription factor: AT5G45580 (part 1 of 5)
Species: Arabidopsis thaliana
Database: AGRIS AtRegNet

DAP-seq targets, PMID 27203113 (11862):
2-Cys Prx B, 3BETAHSD/D1, 3xHMG-box2, 4CL2, 4CL5, 4CL8, 5PTASE11, 5PTase12, 5PTASE13, A/N-InvA, A/N-InvB, A/N-InvC, AAC2, AACT1, AAE15, AAE18, AAE7, AAH, AAK6, AAO3, AAP1, AAP3, AAP4, AAP5, AAP6,
AAP8, AAPT2, AARE, AAS, AAT1, ABA3, ABA4, ABC1, ABC4, ABCA1, ABCA3, ABCA4, ABCA5, ABCA7, ABCA8, ABCA9, ABCB1, ABCB12, ABCB16, ABCB17, ABCB19, ABCB23, ABCB27, ABCB3, ABCB4,
ABCB5, ABCB7, ABCB9, ABCC1, ABCC10, ABCC11, ABCC12, ABCC13, ABCC14, ABCC15, ABCC2, ABCC4, ABCC5, ABCC6, ABCE2, ABCE3, ABCF1, ABCF2, ABCF4, ABCG1, ABCG12, ABCG14, ABCG16, ABCG19, ABCG20,
ABCG21, ABCG22, ABCG23, ABCG26, ABCG33, ABCG34, ABCG37, ABCG38, ABCG39, ABCG40, ABCG42, ABCG43, ABCG9, ABCI10, ABCI11, ABCI14, ABCI18, ABCI21, ABCI7, ABCI8, ABCI9, ABF2, ABH1, ABI1, ABI2,
ABIL3, ABR1, ABS2, ACA.l, ACA1, ACA10, ACA2, ACAT2, ACC1, ACC2, ACD1, ACD1-LIKE, ACHT4, ACI1, ACL, ACL5, ACLB-1, ACLB-2, ACO1, ACO2, ACP1, ACR10, ACR3, ACR4, ACR6,
ACR8, ACR9, ACS, ACS10, ACS11, ACS12, ACS4, ACS5, ACS6, ACS9, ACT11, ACT3, ACT4, ACT9, ACX3, ADC1, ADC2, ADF11, ADF3, ADF9, ADH1, ADK, ADK1, ADK2, ADR1-L2,
ADR1-L3, ADS1, ADS2, ADS4, ADT1, ADT4, AE7, AFH14, AFP1, AFP2, AG, AGAL2, AGC2-1, AGD1, AGD11, AGD15, AGD4, AGD6, AGD7, AGF2, AGK2, AGL103, AGL105, AGL12, AGL17,
AGL19, AGL20, AGL21, AGL23, AGL28, AGL29, AGL30, AGL33, AGL39, AGL41, AGL56, AGL6, AGL66, AGL71, AGL72, AGL79, AGL8, AGL80, AGL82, AGL90, AGL92, AGL94, AGL96, AGL97, AGO1,
AGO10, AGO3, AGO4, AGO5, AGO6, AGO9, AGP10, AGP12, AGP15, AGP16, AGP18, AGP20, AGP22, AGP25, AGP40, AGP41, AGP5, AGP7, AGT2, AGT3, AHA10, AHG11, AHL18, AHL19, AHL20,
AHP1, AHP2, AHP3, AIB, AIF1, AIG2, AIG2L, AIL7, AILP1, AIP2, AIR3, AIRP2, AK-HSDH I, AKINBETA1, AKR4C10, AL1, AL3, AL6, ALA2, ALA3, AlaAT1, ALB4, ALC, ALD1, ALDH10A9,
ALDH11A3, ALDH2B4, ALDH5F1, ALDH6B2, ALE2, ALF4, ALIS1, ALKBH2, ALMT12, ALMT6, ALN, ALPHA-SNAP2, ALS3, ALY1, AMI1, AMP1, AMS, AMT1;4, AMT1;5, AMT2, AMY3, AN3, ANAC026, ANL2, ANNAT3,
ANNAT7, ANT, ANX2, AO4, AOC1, AOC3, AOC4, AOP1, AOP3, AOR, AOS, AOX1A, AP3, AP4.3A, APC10, APC2, APC3, APC4, APC7, APEM9, APG1, APG12B, APG2, APG5, APK,
APK1A, APK2B, APK4, APL, APL2, APL3, APO4, APP1, APR1, APR2, APR3, APRL7, APRR2, APRR6, APS1, APS2, APS3, APT3, APT4, APT5, APTX, APX6, APY1, APY2, AR192,
ARA-2, ARA12, ARA6, ARAB-1, ARABIDILLO-1, ARAC1, ARASP, ARCK1, ARD3, AREB3, ARF1, ARF10, ARF11, ARF16, ARF17, ARF19, ARF1A1C, ARF21, ARF3, ARF4, ARF6, ARF8, ARF9, ARFA1F, ARFB1A,
ARFB1B, ARFC1, ARG1, ARGAH1, ARI1, ARI3, ARI4, ARI5, ARIA, ARK2, ARK3, ARL, ARL1, ARLA1C, ARO2, ARO3, ARO4, ARP6, ARP7, ARPC3, ARPC4, ARPN, ARR3, ARR4, ARV2,
AS2, ASA2, ASD1, ASF1B, ASG1, ASHH4, ASL15, ASL5, ASL9, ASML2, ASN1, ASN3, ASP3, ASP4, ASP5, ASPGA1, AST91, ASY2, AT-HF, AT-HSFB2B, AT-IE, AT1G01073, AT1G01115, AT1G01130, AT1G01150,
AT1G01230, AT1G01305, AT1G01320, AT1G01400, AT1G01450, AT1G01490, AT1G01540, AT1G01670, AT1G01760, AT1G01800, AT1G01810, AT1G01920, AT1G01990, AT1G02040, AT1G02070, AT1G02110, AT1G02150, AT1G02260, AT1G02270, AT1G02290, AT1G02380, AT1G02460, AT1G02540, AT1G02610, AT1G02620,
AT1G02660, AT1G02740, AT1G02760, AT1G02870, AT1G02952, AT1G02965, AT1G02990, AT1G03010, AT1G03022, AT1G03030, AT1G03070, AT1G03106, AT1G03200, AT1G03210, AT1G03250, AT1G03270, AT1G03320, AT1G03365, AT1G03390, AT1G03440, AT1G03515, AT1G03520, AT1G03560, AT1G03610, AT1G03650,
AT1G03670, AT1G03720, AT1G03820, AT1G03910, AT1G03920, AT1G03940, AT1G04000, AT1G04090, AT1G04171, AT1G04210, AT1G04300, AT1G04320, AT1G04340, AT1G04390, AT1G04420, AT1G04445, AT1G04490, AT1G04500, AT1G04570, AT1G04680, AT1G04778, AT1G04780, AT1G04830, AT1G04880, AT1G04890,
AT1G04900, AT1G04960, AT1G04970, AT1G04985, AT1G04990, AT1G05020, AT1G05080, AT1G05170, AT1G05280, AT1G05290, AT1G05291, AT1G05370, AT1G05380, AT1G05410, AT1G05430, AT1G05510, AT1G05577, AT1G05615, AT1G05640, AT1G05650, AT1G05710, AT1G05770, AT1G05790, AT1G05840, AT1G05860,
AT1G05870, AT1G05894, AT1G05920, AT1G05950, AT1G06050, AT1G06060, AT1G06070, AT1G06148, AT1G06149, AT1G06250, AT1G06270, AT1G06360, AT1G06500, AT1G06510, AT1G06550, AT1G06645, AT1G06710, AT1G06730, AT1G06760, AT1G06810, AT1G06830, AT1G06890, AT1G06980, AT1G06990, AT1G07040,
AT1G07120, AT1G07160, AT1G07190, AT1G07210, AT1G07270, AT1G07280, AT1G07300, AT1G07440, AT1G07485, AT1G07550, AT1G07710, AT1G07750, AT1G07885, AT1G07930, AT1G07940, AT1G08005, AT1G08040, AT1G08110, AT1G08125, AT1G08165, AT1G08210, AT1G08230, AT1G08310, AT1G08315, AT1G08340,
AT1G08360, AT1G08410, AT1G08580, AT1G08590, AT1G08610, AT1G08670, AT1G08735, AT1G08750, AT1G08760, AT1G08900, AT1G08940, AT1G09010, AT1G09040, AT1G09050, AT1G09150, AT1G09160, AT1G09170, AT1G09230, AT1G09245, AT1G09280, AT1G09290, AT1G09330, AT1G09370, AT1G09400, AT1G09470,
AT1G09483, AT1G09490, AT1G09520, AT1G09550, AT1G09575, AT1G09620, AT1G09640, AT1G09650, AT1G09660, AT1G09680, AT1G09710, AT1G09800, AT1G09820, AT1G09890, AT1G09910, AT1G09980, AT1G10000, AT1G10020, AT1G10090, AT1G10095, AT1G10110, AT1G10120, AT1G10140, AT1G10160, AT1G10320,
AT1G10350, AT1G10385, AT1G10400, AT1G10417, AT1G10455, AT1G10490, AT1G10530, AT1G10538, AT1G10580, AT1G10586, AT1G10588, AT1G10610, AT1G10652, AT1G10690, AT1G10750, AT1G10820, AT1G10865, AT1G10900, AT1G11020, AT1G11040, AT1G11090, AT1G11110, AT1G11112, AT1G11160, AT1G11170,
AT1G11200, AT1G11330, AT1G11340, AT1G11360, AT1G11380, AT1G11440, AT1G11480, AT1G11560, AT1G11592, AT1G11620, AT1G11660, AT1G11700, AT1G11710, AT1G11730, AT1G11800, AT1G11860, AT1G11880, AT1G11930, AT1G11940, AT1G11950, AT1G12020, AT1G12064, AT1G12120, AT1G12290, AT1G12300,
AT1G12310, AT1G12330, AT1G12411, AT1G12423, AT1G12450, AT1G12470, AT1G12490, AT1G12530, AT1G12590, AT1G12630, AT1G12672, AT1G12730, AT1G12760, AT1G12790, AT1G12805, AT1G12810, AT1G12830, AT1G12855, AT1G12930, AT1G12938, AT1G12990, AT1G13130, AT1G13190, AT1G13200, AT1G13310,
AT1G13380, AT1G13448, AT1G13460, AT1G13570, AT1G13605, AT1G13630, AT1G13650, AT1G13680, AT1G13755, AT1G13810, AT1G13850, AT1G13920, AT1G13930, AT1G13970, AT1G14048, AT1G14060, AT1G14170, AT1G14210, AT1G14250, AT1G14310, AT1G14330, AT1G14345, AT1G14390, AT1G14430, AT1G14450,
AT1G14460, AT1G14500, AT1G14518, AT1G14549, AT1G14580, AT1G14590, AT1G14600, AT1G14630, AT1G14686, AT1G14710, AT1G14730, AT1G14910, AT1G14930, AT1G14970, AT1G14990, AT1G15030, AT1G15060, AT1G15090, AT1G15120, AT1G15165, AT1G15170, AT1G15190, AT1G15200, AT1G15240, AT1G15280,
AT1G15320, AT1G15350, AT1G15385, AT1G15400, AT1G15450, AT1G15480, AT1G15560, AT1G15620, AT1G15640, AT1G15680, AT1G15740, AT1G15757, AT1G15790, AT1G15800, AT1G15900, AT1G15920, AT1G16000, AT1G16020, AT1G16250, AT1G16270, AT1G16320, AT1G16445, AT1G16489, AT1G16500, AT1G16560,
AT1G16670, AT1G16705, AT1G16750, AT1G16760, AT1G16790, AT1G16810, AT1G16820, AT1G16840, AT1G16870, AT1G16905, AT1G16930, AT1G16960, AT1G17130, AT1G17147, AT1G17150, AT1G17160, AT1G17230, AT1G17340, AT1G17360, AT1G17390, AT1G17400, AT1G17430, AT1G17450, AT1G17490, AT1G17500,
AT1G17510, AT1G17520, AT1G17540, AT1G17615, AT1G17640, AT1G17680, AT1G17780, AT1G17790, AT1G17830, AT1G17850, AT1G17930, AT1G17940, AT1G17970, AT1G18030, AT1G18070, AT1G18180, AT1G18210, AT1G18230, AT1G18265, AT1G18290, AT1G18335, AT1G18382, AT1G18420, AT1G18470, AT1G18486,
AT1G18540, AT1G18550, AT1G18560, AT1G18660, AT1G18700, AT1G18720, AT1G18745, AT1G18760, AT1G18770, AT1G18820, AT1G18830, AT1G18871, AT1G18900, AT1G18910, AT1G18950, AT1G18980, AT1G19000, AT1G19170, AT1G19190, AT1G19200, AT1G19210, AT1G19230, AT1G19260, AT1G19290, AT1G19330,
AT1G19373, AT1G19400, AT1G19410, AT1G19420, AT1G19460, AT1G19480, AT1G19490, AT1G19530, AT1G19560, AT1G19600, AT1G19660, AT1G19680, AT1G19690, AT1G19710, AT1G19715, AT1G19740, AT1G19750, AT1G19810, AT1G19830, AT1G19835, AT1G19840, AT1G19900, AT1G19930, AT1G20070, AT1G20110,
AT1G20130, AT1G20135, AT1G20240, AT1G20270, AT1G20380, AT1G20460, AT1G20530, AT1G20540, AT1G20550, AT1G20570, AT1G20580, AT1G20590, AT1G20600, AT1G20640, AT1G20657, AT1G20670, AT1G20690, AT1G20720, AT1G20735, AT1G20750, AT1G20760, AT1G20770, AT1G20790, AT1G20795, AT1G20800,
AT1G20810, AT1G20820, AT1G20823, AT1G20940, AT1G20970, AT1G20990, AT1G21000, AT1G21010, AT1G21050, AT1G21080, AT1G21140, AT1G21150, AT1G21220, AT1G21286, AT1G21320, AT1G21323, AT1G21327, AT1G21380, AT1G21400, AT1G21470, AT1G21475, AT1G21510, AT1G21540, AT1G21550, AT1G21580,
AT1G21590, AT1G21610, AT1G21651, AT1G21680, AT1G21738, AT1G21740, AT1G21835, AT1G21920, AT1G22000, AT1G22030, AT1G22040, AT1G22100, AT1G22110, AT1G22120, AT1G22140, AT1G22160, AT1G22170, AT1G22190, AT1G22200, AT1G22230, AT1G22403, AT1G22410, AT1G22440, AT1G22460, AT1G22470,
AT1G22520, AT1G22540, AT1G22600, AT1G22610, AT1G22670, AT1G22700, AT1G22720, AT1G22750, AT1G22910, AT1G22970, AT1G23030, AT1G23037, AT1G23040, AT1G23052, AT1G23100, AT1G23110, AT1G23130, AT1G23140, AT1G23149, AT1G23150, AT1G23160, AT1G23200, AT1G23201, AT1G23205, AT1G23240,
AT1G23280, AT1G23340, AT1G23350, AT1G23390, AT1G23460, AT1G23510, AT1G23520, AT1G23580, AT1G23590, AT1G23610, AT1G23640, AT1G23650, AT1G23660, AT1G23670, AT1G23690, AT1G23770, AT1G23840, AT1G23850, AT1G23910, AT1G23940, AT1G23960, AT1G24030, AT1G24068, AT1G24130, AT1G24148,
AT1G24220, AT1G24240, AT1G24267, AT1G24330, AT1G24420, AT1G24430, AT1G24440, AT1G24485, AT1G24510, AT1G24560, AT1G24570, AT1G24620, AT1G24640, AT1G24650, AT1G24733, AT1G24792, AT1G25240, AT1G25360, AT1G25370, AT1G25390, AT1G25460, AT1G25480, AT1G25520, AT1G25550, AT1G25570,
AT1G26130, AT1G26140, AT1G26160, AT1G26200, AT1G26270, AT1G26290, AT1G26320, AT1G26330, AT1G26400, AT1G26460, AT1G26580, AT1G26620, AT1G26640, AT1G26650, AT1G26680, AT1G26720, AT1G26730, AT1G26762, AT1G26773, AT1G26880, AT1G26890, AT1G26916, AT1G26921, AT1G26930, AT1G26940,
AT1G26970, AT1G26990, AT1G27000, AT1G27070, AT1G27090, AT1G27110, AT1G27150, AT1G27190, AT1G27200, AT1G27210, AT1G27330, AT1G27350, AT1G27420, AT1G27435, AT1G27470, AT1G27530, AT1G27550, AT1G27620, AT1G27660, AT1G27690, AT1G27820, AT1G27850, AT1G27860, AT1G27880, AT1G27890,
AT1G27900, AT1G28030, AT1G28060, AT1G28070, AT1G28080, AT1G28090, AT1G28135, AT1G28140, AT1G28180, AT1G28240, AT1G28260, AT1G28281, AT1G28310, AT1G28350, AT1G28400, AT1G28410, AT1G28500, AT1G28510, AT1G28530, AT1G28540, AT1G28570, AT1G28590, AT1G28591, AT1G28620, AT1G28630,
AT1G28640, AT1G28720, AT1G28750, AT1G28770, AT1G28930, AT1G29000, AT1G29041, AT1G29080, AT1G29090, AT1G29110, AT1G29120, AT1G29160, AT1G29179, AT1G29190, AT1G29200, AT1G29250, AT1G29270, AT1G29290, AT1G29310, AT1G29450, AT1G29490, AT1G29520, AT1G29600, AT1G29620, AT1G29640,
AT1G29650, AT1G29660, AT1G29700, AT1G29710, AT1G29715, AT1G29720, AT1G29740, AT1G29785, AT1G29800, AT1G29820, AT1G29830, AT1G29840, AT1G30016, AT1G30020, AT1G30070, AT1G30080, AT1G30090, AT1G30130, AT1G30150, AT1G30160, AT1G30190, AT1G30200, AT1G30250, AT1G30290, AT1G30300,
AT1G30320, AT1G30470, AT1G30550, AT1G30600, AT1G30640, AT1G30660, AT1G30680, AT1G30690, AT1G30750, AT1G30790, AT1G30800, AT1G30820, AT1G30830, AT1G30860, AT1G30880, AT1G30890, AT1G30930, AT1G30960, AT1G31000, AT1G31030, AT1G31040, AT1G31072, AT1G31130, AT1G31300, AT1G31310,
AT1G31319, AT1G31335, AT1G31380, AT1G31400, AT1G31410, AT1G31450, AT1G31490, AT1G31510, AT1G31540, AT1G31660, AT1G31670, AT1G31710, AT1G31772, AT1G31780, AT1G31790, AT1G31850, AT1G31875, AT1G31910, AT1G31920, AT1G31940, AT1G31950, AT1G31983, AT1G31990, AT1G32040, AT1G32045,
AT1G32090, AT1G32160, AT1G32172, AT1G32190, AT1G32225, AT1G32250, AT1G32260, AT1G32280, AT1G32360, AT1G32375, AT1G32410, AT1G32460, AT1G32520, AT1G32530, AT1G32570, AT1G32580, AT1G32670, AT1G32680, AT1G32700, AT1G32710, AT1G32730, AT1G32740, AT1G32780, AT1G32810, AT1G32820,
AT1G32860, AT1G32950, AT1G32970, AT1G32980, AT1G33010, AT1G33020, AT1G33030, AT1G33050, AT1G33055, AT1G33080, AT1G33090, AT1G33102, AT1G33110, AT1G33120, AT1G33170, AT1G33180, AT1G33190, AT1G33220, AT1G33290, AT1G33320, AT1G33340, AT1G33360, AT1G33415, AT1G33440, AT1G33475,
AT1G33530, AT1G33590, AT1G33700, AT1G33709, AT1G33740, AT1G33760, AT1G33770, AT1G33780, AT1G33810, AT1G33850, AT1G33855, AT1G33910, AT1G33970, AT1G34010, AT1G34040, AT1G34041, AT1G34042, AT1G34047, AT1G34050, AT1G34060, AT1G34070, AT1G34100, AT1G34110, AT1G34200, AT1G34250,
AT1G34300, AT1G34320, AT1G34330, AT1G34340, AT1G34350, AT1G34360, AT1G34405, AT1G34420, AT1G34470, AT1G34480, AT1G34520, AT1G34570, AT1G34590, AT1G34630, AT1G34640, AT1G34770, AT1G35120, AT1G35180, AT1G35181, AT1G35183, AT1G35200, AT1G35210, AT1G35250, AT1G35320, AT1G35333,
AT1G35350, AT1G35370, AT1G35400, AT1G35410, AT1G35420, AT1G35435, AT1G35450, AT1G35461, AT1G35510, AT1G35513, AT1G35535, AT1G35590, AT1G35610, AT1G35614, AT1G35630, AT1G35640, AT1G35690, AT1G35745, AT1G35780, AT1G35820, AT1G35830, AT1G35920, AT1G35970, AT1G35980, AT1G35990,
AT1G36060, AT1G36070, AT1G36078, AT1G36095, AT1G36100, AT1G36105, AT1G36130, AT1G36185, AT1G36200, AT1G36210, AT1G36250, AT1G36270, AT1G36272, AT1G36280, AT1G36290, AT1G36320, AT1G36330, AT1G36360, AT1G36450, AT1G36490, AT1G36495, AT1G36510, AT1G36570, AT1G36620, AT1G36622,
AT1G36630, AT1G36730, AT1G36732, AT1G36770, AT1G36790, AT1G36850, AT1G36890, AT1G36927, AT1G36992, AT1G37035, AT1G37037, AT1G37080, AT1G37095, AT1G37110, AT1G37113, AT1G38140, AT1G38149, AT1G40076, AT1G40115, AT1G40121, AT1G40390, AT1G41835, AT1G41840, AT1G41855, AT1G41860,
AT1G41930, AT1G42090, AT1G42190, AT1G42400, AT1G42420, AT1G42450, AT1G42480, AT1G42490, AT1G42530, AT1G42698, AT1G42703, AT1G42980, AT1G43010, AT1G43030, AT1G43040, AT1G43120, AT1G43150, AT1G43270, AT1G43300, AT1G43387, AT1G43415, AT1G43624, AT1G43630, AT1G43675, AT1G43725,
AT1G43763, AT1G43770, AT1G43781, AT1G43883, AT1G43886, AT1G43997, AT1G44080, AT1G44150, AT1G44160, AT1G44180, AT1G44224, AT1G44608, AT1G44760, AT1G44790, AT1G44810, AT1G44820, AT1G44840, AT1G44870, AT1G44875, AT1G44890, AT1G44960, AT1G45010, AT1G45120, AT1G45150, AT1G45160,
AT1G45170, AT1G45231, AT1G45234, AT1G45243, AT1G45248, AT1G45545, AT1G45688, AT1G46192, AT1G47278, AT1G47310, AT1G47320, AT1G47330, AT1G47380, AT1G47390, AT1G47400, AT1G47405, AT1G47530, AT1G47540, AT1G47570, AT1G47650, AT1G47655, AT1G47730, AT1G47765, AT1G47860, AT1G47910,
AT1G47946, AT1G48080, AT1G48090, AT1G48230, AT1G48268, AT1G48280, AT1G48290, AT1G48325, AT1G48490, AT1G48550, AT1G48570, AT1G48580, AT1G48590, AT1G48610, AT1G48650, AT1G48660, AT1G48730, AT1G48740, AT1G48745, AT1G48780, AT1G48810, AT1G48860, AT1G48912, AT1G48950, AT1G48960,
AT1G48990, AT1G49015, AT1G49032, AT1G49050, AT1G49060, AT1G49100, AT1G49170, AT1G49180, AT1G49210, AT1G49220, AT1G49230, AT1G49260, AT1G49310, AT1G49380, AT1G49460, AT1G49475, AT1G49500, AT1G49520, AT1G49560, AT1G49570, AT1G49590, AT1G49610, AT1G49700, AT1G49730, AT1G49790,
AT1G49900, AT1G49980, AT1G49990, AT1G50100, AT1G50110, AT1G50140, AT1G50180, AT1G50190, AT1G50210, AT1G50220, AT1G50280, AT1G50450, AT1G50570, AT1G50590, AT1G50603, AT1G50620, AT1G50630, AT1G50670, AT1G50720, AT1G50730, AT1G50732, AT1G50830, AT1G50850, AT1G50870, AT1G50880,
AT1G50910, AT1G51085, AT1G51130, AT1G51172, AT1G51290, AT1G51330, AT1G51340, AT1G51370, AT1G51380, AT1G51440, AT1G51480, AT1G51610, AT1G51670, AT1G51730, AT1G51745, AT1G51790, AT1G51802, AT1G51805, AT1G51820, AT1G51850, AT1G51870, AT1G51970, AT1G52070, AT1G52100, AT1G52120,
AT1G52130, AT1G52140, AT1G52180, AT1G52210, AT1G52211, AT1G52320, AT1G52325, AT1G52342, AT1G52420, AT1G52430, AT1G52460, AT1G52470, AT1G52540, AT1G52565, AT1G52630, AT1G52695, AT1G52696, AT1G52700, AT1G52780, AT1G52790, AT1G52800, AT1G52825, AT1G52857, AT1G52870, AT1G52900,
AT1G52990, AT1G53050, AT1G53100, AT1G53163, AT1G53180, AT1G53190, AT1G53210, AT1G53250, AT1G53290, AT1G53350, AT1G53380, AT1G53400, AT1G53410, AT1G53420, AT1G53440, AT1G53460, AT1G53600, AT1G53610, AT1G53620, AT1G53625, AT1G53690, AT1G53790, AT1G53815, AT1G53820, AT1G54010,
AT1G54020, AT1G54095, AT1G54120, AT1G54200, AT1G54215, AT1G54230, AT1G54290, AT1G54320, AT1G54410, AT1G54430, AT1G54445, AT1G54450, AT1G54500, AT1G54530, AT1G54550, AT1G54575, AT1G54650, AT1G54750, AT1G54790, AT1G54850, AT1G54880, AT1G54920, AT1G54923, AT1G54950, AT1G54980,
AT1G55070, AT1G55152, AT1G55200, AT1G55220, AT1G55230, AT1G55265, AT1G55270, AT1G55340, AT1G55360, AT1G55410, AT1G55440, AT1G55470, AT1G55475, AT1G55530, AT1G55546, AT1G55550, AT1G55590, AT1G55604, AT1G55615, AT1G55630, AT1G55660, AT1G55690, AT1G55700, AT1G55710, AT1G55750,
AT1G55760, AT1G55770, AT1G55790, AT1G55820, AT1G55840, AT1G55928, AT1G55930, AT1G56020, AT1G56030, AT1G56090, AT1G56120, AT1G56130, AT1G56145, AT1G56150, AT1G56180, AT1G56210, AT1G56230, AT1G56233, AT1G56300, AT1G56345, AT1G56380, AT1G56385, AT1G56400, AT1G56418, AT1G56490,
AT1G56500, AT1G56520, AT1G56555, AT1G56620, AT1G56630, AT1G56640, AT1G56670, AT1G56700, AT1G56720, AT1G57540, AT1G57570, AT1G57590, AT1G57600, AT1G57610, AT1G57660, AT1G57670, AT1G57690, AT1G57710, AT1G57720, AT1G57765, AT1G57770, AT1G57775, AT1G57790, AT1G57810, AT1G57850,
AT1G57906, AT1G58007, AT1G58020, AT1G58025, AT1G58037, AT1G58055, AT1G58110, AT1G58220, AT1G58225, AT1G58230, AT1G58235, AT1G58265, AT1G58280, AT1G58310, AT1G58390, AT1G58420, AT1G58460, AT1G59453, AT1G59570, AT1G59725, AT1G59740, AT1G59780, AT1G60010, AT1G60060, AT1G60075,
AT1G60080, AT1G60095, AT1G60110, AT1G60130, AT1G60180, AT1G60230, AT1G60320, AT1G60340, AT1G60370, AT1G60410, AT1G60460, AT1G60480, AT1G60560, AT1G60590, AT1G60630, AT1G60670, AT1G60680, AT1G60750, AT1G60770, AT1G60783, AT1G60890, AT1G61160, AT1G61165, AT1G61170, AT1G61200,
AT1G61240, AT1G61300, AT1G61320, AT1G61353, AT1G61390, AT1G61410, AT1G61415, AT1G61420, AT1G61540, AT1G61590, AT1G61610, AT1G61620, AT1G61640, AT1G61670, AT1G61730, AT1G61740, AT1G61770, AT1G61790, AT1G61830, AT1G61850, AT1G61860, AT1G61890, AT1G61910, AT1G61930, AT1G62020,
AT1G62050, AT1G62120, AT1G62130, AT1G62181, AT1G62190, AT1G62240, AT1G62250, AT1G62301, AT1G62305, AT1G62333, AT1G62350, AT1G62370, AT1G62410, AT1G62420, AT1G62421, AT1G62450, AT1G62510, AT1G62520, AT1G62660, AT1G62680, AT1G62690, AT1G62695, AT1G62820, AT1G62840, AT1G62860,
AT1G62863, AT1G62870, AT1G62886, AT1G62890, AT1G62920, AT1G62950, AT1G63010, AT1G63055, AT1G63170, AT1G63206, AT1G63230, AT1G63350, AT1G63410, AT1G63420, AT1G63430, AT1G63470, AT1G63480, AT1G63490, AT1G63520, AT1G63560, AT1G63580, AT1G63590, AT1G63610, AT1G63640, AT1G63660,
AT1G63720, AT1G63730, AT1G63750, AT1G63770, AT1G63810, AT1G63820, AT1G63840, AT1G63855, AT1G63860, AT1G63870, AT1G63960, AT1G64035, AT1G64065, AT1G64100, AT1G64107, AT1G64140, AT1G64142, AT1G64235, AT1G64290, AT1G64295, AT1G64310, AT1G64360, AT1G64385, AT1G64405, AT1G64410,
AT1G64470, AT1G64490, AT1G64530, AT1G64561, AT1G64583, AT1G64590, AT1G64620, AT1G64830, AT1G64870, AT1G64910, AT1G65020, AT1G65030, AT1G65110, AT1G65120, AT1G65130, AT1G65160, AT1G65170, AT1G65200, AT1G65230, AT1G65280, AT1G65295, AT1G65352, AT1G65481, AT1G65484, AT1G65485,
AT1G65690, AT1G65720, AT1G65820, AT1G65900, AT1G65907, AT1G65940, AT1G65985, AT1G66060, AT1G66110, AT1G66210, AT1G66220, AT1G66235, AT1G66245, AT1G66250, AT1G66260, AT1G66300, AT1G66310, AT1G66345, AT1G66450, AT1G66475, AT1G66480, AT1G66553, AT1G66610, AT1G66650, AT1G66780,
AT1G66790, AT1G66810, AT1G66850, AT1G66900, AT1G66920, AT1G67035, AT1G67050, AT1G67120, AT1G67130, AT1G67148, AT1G67150, AT1G67160, AT1G67238, AT1G67240, AT1G67250, AT1G67325, AT1G67340, AT1G67390, AT1G67400, AT1G67430, AT1G67455, AT1G67460, AT1G67480, AT1G67530, AT1G67570,
AT1G67600, AT1G67620, AT1G67626, AT1G67650, AT1G67670, AT1G67700, AT1G67750, AT1G67792, AT1G67820, AT1G67850, AT1G67855, AT1G67860, AT1G67865, AT1G67870, AT1G67890, AT1G67910, AT1G68030, AT1G68040, AT1G68140, AT1G68160, AT1G68180, AT1G68200, AT1G68220, AT1G68230, AT1G68238,
AT1G68260, AT1G68330, AT1G68340, AT1G68350, AT1G68360, AT1G68380, AT1G68400, AT1G68420, AT1G68430, AT1G68440, AT1G68470, AT1G68552, AT1G68600, AT1G68650, AT1G68670, AT1G68680, AT1G68700, AT1G68710, AT1G68730, AT1G68735, AT1G68770, AT1G68820, AT1G68930, AT1G68980, AT1G69060,
AT1G69080, AT1G69130, AT1G69160, AT1G69252, AT1G69330, AT1G69340, AT1G69350, AT1G69360, AT1G69420, AT1G69430, AT1G69470, AT1G69485, AT1G69510, AT1G69520, AT1G69523, AT1G69526, AT1G69550, AT1G69570, AT1G69572, AT1G69580, AT1G69610, AT1G69680, AT1G69760, AT1G69818, AT1G69828,
AT1G69860, AT1G69950, AT1G69990, AT1G70000, AT1G70010, AT1G70030, AT1G70180, AT1G70200, AT1G70220, AT1G70280, AT1G70340, AT1G70360, AT1G70380, AT1G70390, AT1G70420, AT1G70430, AT1G70505, AT1G70518, AT1G70550, AT1G70581, AT1G70640, AT1G70650, AT1G70680, AT1G70720, AT1G70750,
AT1G70770, AT1G70780, AT1G70782, AT1G70900, AT1G70944, AT1G70950, AT1G70960, AT1G70970, AT1G70990, AT1G71000, AT1G71015, AT1G71060, AT1G71110, AT1G71140, AT1G71370, AT1G71410, AT1G71490, AT1G71520, AT1G71695, AT1G71710, AT1G71865, AT1G71866, AT1G71870, AT1G71940, AT1G71970,
AT1G72030, AT1G72100, AT1G72125, AT1G72130, AT1G72140, AT1G72220, AT1G72270, AT1G72350, AT1G72390, AT1G72430, AT1G72460, AT1G72480, AT1G72490, AT1G72500, AT1G72510, AT1G72530, AT1G72540, AT1G72550, AT1G72580, AT1G72600, AT1G72620, AT1G72660, AT1G72700, AT1G72720, AT1G72740,
AT1G72800, AT1G72820, AT1G72870, AT1G72890, AT1G72900, AT1G72950, AT1G73130, AT1G73170, AT1G73210, AT1G73325, AT1G73350, AT1G73380, AT1G73430, AT1G73440, AT1G73480, AT1G73490, AT1G73580, AT1G73600, AT1G73602, AT1G73620, AT1G73630, AT1G73650, AT1G73660, AT1G73750, AT1G73760,
AT1G73810, AT1G73850, AT1G73875, AT1G73930, AT1G73950, AT1G73970, AT1G73980, AT1G74010, AT1G74120, AT1G74130, AT1G74140, AT1G74150, AT1G74220, AT1G74250, AT1G74330, AT1G74360, AT1G74453, AT1G74510, AT1G74640, AT1G74680, AT1G74730, AT1G74750, AT1G74770, AT1G74840, AT1G74910,
AT1G75000, AT1G75090, AT1G75163, AT1G75210, AT1G75260, AT1G75295, AT1G75360, AT1G75388, AT1G75394, AT1G75460, AT1G75510, AT1G75590, AT1G75620, AT1G75640, AT1G75710, AT1G75760, AT1G75810, AT1G75880, AT1G75900, AT1G75960, AT1G76010, AT1G76020, AT1G76050, AT1G76110, AT1G76140,
AT1G76230, AT1G76240, AT1G76270, AT1G76280, AT1G76290, AT1G76350, AT1G76360, AT1G76405, AT1G76440, AT1G76450, AT1G76480, AT1G76510, AT1G76550, AT1G76570, AT1G76580, AT1G76600, AT1G76640, AT1G76670, AT1G76740, AT1G76800, AT1G76892, AT1G76920, AT1G76940, AT1G76994, AT1G77020,
AT1G77122, AT1G77145, AT1G77160, AT1G77260, AT1G77290, AT1G77400, AT1G77460, AT1G77500, AT1G77525, AT1G77530, AT1G77550, AT1G77600, AT1G77620, AT1G77640, AT1G77660, AT1G77682, AT1G77700, AT1G77765, AT1G77820, AT1G77855, AT1G77880, AT1G77910, AT1G77930, AT1G77960, AT1G78020,
AT1G78095, AT1G78150, AT1G78170, AT1G78172, AT1G78180, AT1G78230, AT1G78260, AT1G78265, AT1G78280, AT1G78310, AT1G78400, AT1G78420, AT1G78480, AT1G78520, AT1G78640, AT1G78720, AT1G78780, AT1G78790, AT1G78800, AT1G78830, AT1G78850, AT1G78880, AT1G78882, AT1G78895, AT1G78930
